Organism: Homo sapiens
Source: Probes & Drugs

Targets (4):
- FFP: biochemical pActivity 4.25
- KMT2A (lysine methyltransferase 2A): biochemical pActivity 4.45
- MEN1 (menin 1): biochemical pActivity 4.45
- TGR: biochemical pActivity 4.75

Compound: PD227058
